Loreclezole
Homo sapiens, DSigDB

Evidence: PubChem bioassay activity

Targets (2):
- CYP1A2 (cytochrome P450 family 1 subfamily A member 2)
- HPGD (15-hydroxyprostaglandin dehydrogenase): Potency 14.1254 uM
